Organism: Candida dubliniensis CD36
Source: Gene Ontology annotations
Aspect: molecular function
Evidence codes: IEA electronic annotation

Genes annotated directly (2):
- GCD6: enables, IEA
- PRT1: enables, IEA

GO term: translation initiation factor binding
Binding to a translation initiation factor, any polypeptide factor involved in the initiation of ribosome-mediated translation.
Identifier: GO:0031369
Parent terms: is a protein binding
